Gene set: TG(20:1(11Z)/18:1(11Z)/22:5(4Z,7Z,10Z,13Z,16Z))
Species: Homo sapiens
Database: Harmonizome dataset HMDB Metabolites of Enzymes
Link: http://www.hmdb.ca/metabolites/HMDB50482
Set type: metabolite
Association: protein-metabolite associations by manual literature curation
Measurement: association by literature curation

Genes (34):
APOA1, LIPA, CD36, PLB1, LIPE, CPT2, LIPG, APOA5, APOC3, CES1, PNPLA3, SLC27A1, LIPC, PNLIPRP2, LPL, CPT1B, MOGAT2, APOA4, MTTP, PNLIPRP1, DGAT2, CEL, MGLL, PNPLA4, PNLIP,
APOE, MOGAT3, DGAT1, LIPF, APOB, CETP, CPT1A, MOGAT1, P4HB
